Organism: Homo sapiens
Source: GenCC gene-disease validity submissions

Genes (1):
- TUBA4A (tubulin alpha 4a): strong (autosomal dominant, PanelApp Australia) PMID:37418012 PMID:38884572

Disease: spastic ataxia 11, autosomal dominant
Identifier: MONDO:0979230
